GO term: endothelin A receptor binding
Species: Mus musculus
Database: Gene Ontology annotations
Description: Binding to an endothelin A receptor.
Identifier: GO:0031707
Synonyms: endothelin-1 receptor binding
Parent terms: is a bombesin receptor binding
Aspect: molecular function
Evidence codes: IBA biological aspect of ancestor; IEA electronic annotation; IPI physical interaction; ISO sequence orthology

Genes annotated directly (1):
- Edn1 (endothelin 1): enables, IPI with Ednra (has input Ednra) PMID:9449664; IBA; ISO; IEA
